# protein C-linked glycosylation

Organism: Sus scrofa
Source: Gene Ontology annotations
Aspect: biological process
Evidence codes: IEA electronic annotation

A protein glycosylation process in which a carbohydrate or carbohydrate derivative unit is added to a protein via a C atom.

Genes annotated directly (1):
- DPY19L1 (dpy-19 like C-mannosyltransferase 1): involved in, IEA

Identifier: GO:0018103
Synonyms: protein amino acid C-linked glycosylation
Parent terms: is a glycoprotein biosynthetic process
